GAD Gene-Disease Associations
Organism: Homo sapiens
Source: Harmonizome
Gene-disease associations curated from genetic association studies

## prostate cancer; ovarian cancer
disease cluster belonging to disease group cancer (Genetic Association Database)
Genes: SOD1, SOD2, SOD3

## myocardial infarction; thrombophilia
disease cluster belonging to disease group cardiovascular (Genetic Association Database)
Genes: F2, F5, MTHFR

## abnormalities, multiple; aortic aneurysm, thoracic; marfan syndrome; syndrome
disease cluster belonging to disease group developmental (Genetic Association Database)
Genes: TGFBR1, TGFBR2

## ventricular assist devices complications
disease cluster belonging to disease group unknown (Genetic Association Database)
Genes: ITGB3

## cystic fibrosis; chronic bronchopulmonary diseases; chronic obstructive pulmonary disease/copd; 21-hydroxylase deficiency
disease cluster belonging to disease group other (Genetic Association Database)
Genes: CFTR, CYP21A2

## carotid artery diseases; dna damage
disease cluster belonging to disease group cardiovascular (Genetic Association Database)
Genes: MTHFR

## lung cancer susceptibility and prognosis
disease cluster belonging to disease group cancer (Genetic Association Database)
Genes: MYCL

## skeletal muscle properties
disease cluster belonging to disease group aging (Genetic Association Database)
Genes: COMT, ESR1

## henoch-schoenlein purpura; nephritis; purpura, schoenlein-henoch
disease cluster belonging to disease group unknown (Genetic Association Database)
Genes: ACE

## coronary disease; myocardial infarction
disease cluster belonging to disease group cardiovascular (Genetic Association Database)
Genes: ESR1, F13A1, LPA, PON1

## coronary endothelial vasodilator function
disease cluster belonging to disease group cardiovascular (Genetic Association Database)
Genes: CYBA

## sporadic inclusion body myositis
disease cluster belonging to disease group unknown (Genetic Association Database)
Genes: HLA-A, HLA-DQB1, HLA-DRB1, SERPINA3

## dominant progressive deafness
disease cluster belonging to disease group aging (Genetic Association Database)
Genes: ACTG1

## idiopathic short stature
disease cluster belonging to disease group developmental (Genetic Association Database)
Genes: GHR

## cardiovascular diseases; venous thrombosis
disease cluster belonging to disease group cardiovascular (Genetic Association Database)
Genes: F5

## neoplasm invasiveness; uterine cervical neoplasms
disease cluster belonging to disease group cancer (Genetic Association Database)
Genes: PIK3CA

## coronary artery disease; diabetes, type 2
disease cluster belonging to disease group metabolic (Genetic Association Database)
Genes: PON1

## congenital abnormalities;
Genes: MTHFR, MTR, MTRR, TCN2

## arthritis, rheumatoid; myocardial ischemia; rheumatoid arthritis
disease cluster belonging to disease group immune (Genetic Association Database)
Genes: MBL2

## hodgkin disease; leukemia, myeloid, acute; neoplasms, second primary
disease cluster belonging to disease group cancer (Genetic Association Database)
Genes: MLH1

## response to paroxetine
disease cluster belonging to disease group pharmacogenomic (Genetic Association Database)
Genes: ADM

## embryo loss; habitual aborter nos; thrombophilia
disease cluster belonging to disease group unknown (Genetic Association Database)
Genes: F5

## cardiovascular diseases; diabetes mellitus; kidney diseases; kidney failure, chronic
disease cluster belonging to disease group cardiovascular (Genetic Association Database)
Genes: MTHFR, NOS3

## alzheimer's disease; asthma
disease cluster belonging to disease group metabolic (Genetic Association Database)
Genes: CYP1A1, NAT2, STIM1

## amino acid disorder, nos; amino acid metabolism, inborn errors
disease cluster belonging to disease group unknown (Genetic Association Database)
Genes: ACAT1, PRODH

## myocardial infarction; obesity
disease cluster belonging to disease group metabolic (Genetic Association Database)
Genes: TNF

## factor v deficiency
OMIM mapping confirmed by DO. [SN]. (Human Disease Ontology, DOID_2216)
Genes: F5

## chromosome aberrations; chromosome abnormality; neoplasms, germ cell and embryonal; neoplasms, testis; testicular neoplasms
disease cluster belonging to disease group cancer (Genetic Association Database)
Genes: XRCC1

## diabetes mellitus; diabetic angiopathies; hypertension
disease cluster belonging to disease group metabolic (Genetic Association Database)
Genes: ACE, AGT, AGTR1, AGTR2, REN

## higher levels of serum leptin
disease cluster belonging to disease group metabolic (Genetic Association Database)
Genes: PPARG

